Organism: Homo sapiens
Source: miEAA, NPInter mature

microRNAs (1):
- hsa-miR-106a-3p

microRNA set: RP11-96C23.7
